Ramon Syndrome
Homo sapiens, Enrichr library Rare Diseases AutoRIF ARCHS4 Predictions

Set type: genes associated with a disease
Resource: https://amp.pharm.mssm.edu/geneshot/

Genes (200):
FLII, WDR81, WDTC1, EHBP1L1, ZC3H12A, STX11, PACS1, NCF2, OGFR, ACSM5, FMNL1, CHMP4B, TMEM127, ANXA11, MINK1, NBEAL2, ARAP1, VASP, ITGAX, GNB2, UNC93B1, PIM3, TPCN1, C2, BAG6,
NFKB2, TYMP, STXBP2, SIRPA, DNM2, IKBKG, CIC, STAT3, H6PD, SH3BP1, BCL6, SMAP2, MOGS, STK40, TPP1, CSNK1G2, STAT6, C4A, KLF13, FCGRT, HELZ2, CTSZ, GRN, CEBPB, SUN2,
DENND4B, MGAT1, TYK2, MYO9B, SLC38A10, EML3, HLA-A, LAPTM5, SUPT6H, ZNF592, MAP3K11, TRAPPC10, MAPKAPK2, PFKFB3, ARHGEF2, PRKACA, TGOLN2, PLEKHM2, TAOK2, CLCN7, ARHGEF11, PPP1R9B, CMTR1, C3, KHNYN,
TAP1, CLASRP, MGRN1, MAN2B1, PACSIN2, ELF4, PSAP, PRKCD, RNF19B, LENG8, TNIP1, TGFB1, SEPTIN9, FOXO4, TNFRSF1B, ASGR2, PILRA, PPP1R12C, C1RL, MOB3C, GMIP, ARHGEF10L, RP5-966M1.6, GNAI2, HCK,
TCIRG1, FURIN, INPPL1, NOP9, ACAA1, TFEB, RAPGEF1, ABCD1, ACADVL, AGPAT3, PARP10, RAB35, SLC15A3, SLC66A2, MVP, XAB2, TICAM1, REXO1, NINJ1, GRAMD1A, LRP10, EFHD2, PPP1R18, IGF2R, PNPLA6,
IL4R, TRIM25, RPS6KA1, APH1A, SBF1, FBRS, C4B, TMEM63B, SBNO2, ISY1-RAB43, RARA, PPP6R2, LILRB2, CHST15, ALDH4A1, CYTH1, SPI1, TOM1, TBC1D2B, ZNF316, ZDHHC5, MAN2C1, NADK, ACSL1, PIK3R5,
TNFRSF14, PPP6R1, BCL3, FOSL2, AP5B1, MLLT6, STIM1, THEMIS2, TEP1, PBX2, CTDSP1, ARHGAP27, NAGLU, USP19, ANAPC2, OGDH, RAB5C, MYO18A, GAA, EHD1, ELL, LGALS9, TFE3, GRINA, LILRB3,
ZNF710, CSK, ZSWIM8, EPHX1, GRK2, ZNF865, TMEM259, RELB, TRAPPC14, GAK, NUCB1, LAMP1, IL13RA1, UPF1, SDF4, POR, USF2, PHRF1, TLN1, TMBIM1, MAP3K3, KCNQ1, PLEKHO2, RXRA, TNFAIP2
